Gene list: PMC2395193__F3
Species: Homo sapiens
Database: Harmonizome dataset PFOCR Pathway Figure Associations 2024
Description: Gene networks identified in both recEbo-VP35/WT- and recEbo-VP35/R312A-infected cells compared to mock-infected and irradiated controls (Pathway Figure Optical Character Recognition, )
Study: PMC2395193
Link: https://pfocr.wikipathways.org/figures/PMC2395193__F3.html
Set type: pathway
Association: protein-pathway associations extracted from figures in published literature
Measurement: association by literature curation

Genes (18):
- PSMC3 (proteasome 26S subunit, ATPase 3)
- CTNNA1 (catenin alpha 1)
- RASSF1 (Ras association domain family member 1)
- FOS (Fos proto-oncogene, AP-1 transcription factor subunit)
- CDKN2A (cyclin dependent kinase inhibitor 2A)
- SUPT16H (SPT16 homolog, facilitates chromatin remodeling subunit)
- SLC19A2 (solute carrier family 19 member 2)
- NARF (nuclear prelamin A recognition factor)
- TANK (TRAF family member associated NFKB activator)
- EMB (embigin)
- TP53 (tumor protein p53)
- PGK1 (phosphoglycerate kinase 1)
- TM4SF1 (transmembrane 4 L six family member 1)
- TRA (T cell receptor alpha locus)
- ENO1 (enolase 1)
- RPL9 (ribosomal protein L9)
- PCBP1 (poly(rC) binding protein 1)
- KITLG (KIT ligand)
